nucleoside diphosphate phosphatase activity
Bos taurus, Gene Ontology annotations

Catalysis of the reaction: a nucleoside diphosphate + H2O = a nucleoside monophosphate + phosphate.

Identifier: GO:0017110
Synonyms: nucleoside diphosphatase activity; nucleoside-diphosphatase activity
Parent terms: is a pyrophosphatase activity
Child terms with annotated genes: GDP phosphatase activity (6); CDP phosphatase activity (3); ADP phosphatase activity (7); 8-oxo-dGDP phosphatase activity (2); 8-oxo-GDP phosphatase activity (1); 8-hydroxy-dADP phosphatase activity (1); UDP phosphatase activity (6); dIDP phosphatase activity (1); IDP phosphatase activity (4)
Aspect: molecular function
Evidence codes: IEA electronic annotation; ISS sequence or structural similarity

Genes annotated directly (3):
- ENTPD1 (ectonucleoside triphosphate diphosphohydrolase 1): enables, ISS; IEA
- ENTPD5 (ectonucleoside triphosphate diphosphohydrolase 5 (inactive)): enables, IEA; ISS
- ENTPD8 (ectonucleoside triphosphate diphosphohydrolase 8): enables, ISS; IEA

Genes annotated directly: enables, IEA (7):
CANT1, ENTPD2, ENTPD3, ENTPD6, NUDT16, NUDT18, NUDT5

Further genes annotated to more specific terms (4):
SLC25A42, PGP, ADPRM, ALPL
